Gene list: MP_OVARY_HYPOPLASIA
Species: Mus musculus
Database: MSigDB 2026.2.Mm, Mammalian Phenotype Ontology
Description: decrease in the number of normal cells in normal arrangement in the ovary, typically resulting in decreased size
Exact source: MP:0005158

Members (7):
Sh2b1, Ggt1, Nr5a1, Cbfa2t2, Fanca, Fancc, Fancl
